regulation of skeletal muscle contraction by regulation of release of sequestered calcium ion
Macaca mulatta, Gene Ontology annotations

Any process that modulates the frequency, rate or extent of skeletal muscle contraction via the regulation of the release of sequestered calcium ion by sarcoplasmic reticulum into cytosol. The sarcoplasmic reticulum is the endoplasmic reticulum of striated muscle, specialised for the sequestration of calcium ions that are released upon receipt of a signal relayed by the T tubules from the neuromuscular junction.

Identifier: GO:0014809
Parent terms: is a regulation of release of sequestered calcium ion into cytosol by sarcoplasmic reticulum; is a regulation of skeletal muscle contraction by calcium ion signaling
Aspect: biological process
Evidence codes: IBA biological aspect of ancestor; IEA electronic annotation

Genes annotated directly (3):
- CASQ1 (calsequestrin 1): involved in, IBA
- FKBP1A (FKBP prolyl isomerase 1A): involved in, IEA
- GSTM4 (glutathione S-transferase mu 4): involved in, IEA
